SH2D3A (Homo sapiens): relations recorded in curated interaction databases

SH2D3A interacts with A2ML1 (BioGRID) [PMID 33961781]; ACP3 (BioGRID) [PMID 33961781]; AGA (BioGRID) [PMID 33961781]; ALOX12B (BioGRID) [PMID 33961781]; ALOX15B (BioGRID) [PMID 33961781]; ANXA8 (BioGRID) [PMID 33961781]; APOD (BioGRID) [PMID 33961781]; ARG1 (BioGRID) [PMID 33961781]; ARSA (BioGRID) [PMID 33961781]; ASAH1 (BioGRID) [PMID 33961781]; ATP1A3 (BioGRID) [PMID 33961781]; ATP6V0C (BioGRID) [PMID 33961781]; AZGP1 (BioGRID) [PMID 33961781]; BCAR1 (BioGRID/HPRD) [PMID 10187783, 33961781]; CAPNS2 (BioGRID) [PMID 33961781]; CENPB (IntAct/BioGRID) [PMID 25814554]; CPA4 (BioGRID) [PMID 33961781]; CREG1 (BioGRID) [PMID 33961781]; CST6 (BioGRID) [PMID 33961781]; CTSD (BioGRID) [PMID 33961781]; CTSH (BioGRID) [PMID 33961781]; CTSV (BioGRID) [PMID 33961781]; ECM1 (BioGRID) [PMID 33961781]; EGFR (IntAct/BioGRID/HPRD) [PMID 10187783, 24658140, 25402006, 31980649]; ERBB2 (IntAct/BioGRID) [PMID 16273093].
SH2D3A interacts with ERBB3 (BioGRID) [PMID 22973453]; FLG (BioGRID) [PMID 33961781]; FLG2 (BioGRID) [PMID 33961781]; GAB1 (IntAct/BioGRID) [PMID 24728074]; GDPD3 (BioGRID) [PMID 33961781]; GJA1 (BioGRID) [PMID 33961781]; GM2A (BioGRID) [PMID 33961781]; GSDMA (BioGRID) [PMID 33961781]; GUSB (BioGRID) [PMID 33961781]; HEXA (BioGRID) [PMID 33961781]; HSPA8 (BioGRID) [PMID 33961781]; HTRA3 (BioGRID) [PMID 33961781]; IMPA2 (BioGRID) [PMID 33961781]; IVL (BioGRID) [PMID 33961781]; KLK10 (BioGRID) [PMID 33961781]; KPRP (BioGRID) [PMID 33961781]; LCN2 (BioGRID) [PMID 33961781]; NCCRP1 (BioGRID) [PMID 33961781]; NXF1 (BioGRID) [PMID 11875519]; PCYOX1 (BioGRID) [PMID 33961781]; PFKFB2 (BioGRID) [PMID 33961781]; PLBD1 (BioGRID) [PMID 33961781]; PM20D1 (BioGRID) [PMID 33961781]; POF1B (BioGRID) [PMID 33961781]; RASAL1 (BioGRID) [PMID 33961781].
SH2D3A interacts with RFXAP (BioGRID) [PMID 33961781]; RNASE7 (BioGRID) [PMID 33961781]; S100A7 (BioGRID) [PMID 33961781]; S100A8 (BioGRID) [PMID 33961781]; S100A9 (BioGRID) [PMID 33961781]; S100P (BioGRID) [PMID 33961781]; SCARB2 (BioGRID) [PMID 33961781]; SCPEP1 (BioGRID) [PMID 33961781]; SDR9C7 (BioGRID) [PMID 33961781]; SERPINA3 (BioGRID) [PMID 33961781]; SERPINB3 (BioGRID) [PMID 33961781]; SERPINB4 (BioGRID) [PMID 33961781]; SFN (IntAct/BioGRID) [PMID 15778465]; TGM1 (BioGRID) [PMID 33961781]; TSG101 (IntAct) [PMID 19549727]; TUBA1A (BioGRID) [PMID 33961781]; TUSC2 (BioGRID) [PMID 33961781]; TYMP (BioGRID) [PMID 33961781]; YWHAB (BioGRID) [PMID 33961781]; YWHAE (BioGRID) [PMID 33961781]; YWHAG (IntAct/BioGRID) [PMID 28514442, 33961781]; YWHAQ (BioGRID) [PMID 33961781]; YWHAZ (BioGRID) [PMID 33961781].